Organism: Homo sapiens
Source: Harmonizome dataset GO Biological Process Annotations
Set type: biological process
Association: gene-biological process associations from curated gene annotations
Measurement: association by literature curation

Genes (46):
MTHFD1, DDO, AASS, THNSL1, NIT2, GOT2, ASPG, EIF2B1, BHMT, AADAT, MTHFD2L, ASS1, MTR, PIPOX, ASPA, PLOD1, GCAT, ADSS2, PHGDH, BHMT2, APIP, EIF2B2, THNSL2, OGDH, ADI1,
GCDH, ASNSD1, SMS, SDS, ALDH7A1, ASRGL1, ADSS1, DLST, MTRR, SLC25A21, MRI1, ASNS, ENOPH1, GNMT, DLD, GOT1, MSRA, SDSL, MTHFR, EIF2B4, MTAP

Set: aspartate family amino acid metabolic process
The chemical reactions and pathways involving amino acids of the aspartate family, comprising asparagine, aspartate, lysine, methionine and threonine. (Gene Ontology, GO_0009066)
Link: http://amigo.geneontology.org/amigo/term/GO:0009066
